Set: HEC1A_ENDOMETRIUM
Species: Homo sapiens
Database: Harmonizome dataset CCLE Cell Line Proteomics
Description: Endometrial Carcinoma cell line (Cancer Cell Line Encyclopedia)
Link: https://depmap.org/portal/cell_line/HEC1A_ENDOMETRIUM
Set type: cell line
Association: gene-cell line associations by differential expression of genes across cell lines
Measurement: protein expression by mass spectrometry

Genes (322):
PHPT1 UBE2G1 TMEM222 EEF1E1 YIPF1 NEBL FAM117B RFXANK ZNF410 IMMT DKK1 PEDS1 PIGO SCAMP3 MAGEC2 KCMF1 ABCB8 PRKRIP1 DIP2C WDR46 GTF2H4 CHEK2 CEP78 F2R RAB21
VPS33B ESAM GDAP1 MTRFR IQCB1 PPP2R5E CHKB PHC3 IFITM3 CTSK ZMYND8 PIGK SIRAL1 FLII FER1L4 LRRC14 ESCO2 LIMD2 IRS1 SAPCD2 ITFG2 JOSD1 PPIP5K1 CHAF1A RAD54B
CRMP1 QPRT PALM NEDD4 UBE2O PTPN18 BUD31 PYROXD1 PSMG4 SECISBP2L RASAL1 PIK3C2B SELENOO MARS1 IMPDH2 RAPSN PRPF4 IMPA1 PNPT1 HYAL1 HIP1R TSC22D4 ARPC4 HOOK2 PAGR1
NASP EIF2S2 HERPUD1 ACAP1 CAND2 RBBP9 WDR70 PPP1R15B LIPT2 SH3PXD2B GATD3 VAV2 C1S CUL4A FBXL17 MLEC TNS3 PZP C1R ZNRF2 NLN ASF1B STAT1 ABHD4 GTF2B
HIP1 ABCA1 GXYLT1 NUCB2 SERPINC1 SF3A3 ZBTB2 SCARB1 RPS6 ARLN SPINT1 MYC ZNF346 GFM2 PBK FARP2 CHLSN GTPBP10 MAF1 DDX18 TCF12 PUS3 TRIM72 STING1 HLA-DMB
CRELD2 ZNF622 SERGEF COG5 ORC6 TMEM41B USP28 CEP41 SAMM50 KMT5A ASMTL PXN PSMB2 TBC1D5 LRIG1 MAGT1 H1-4 CRACR2A HLA-C VAV1 SLC39A1 PLPP2 ENTPD6 NOLC1 TP53INP2
PSME3IP1 AGAP3 DHRS4 PRKAR2A S100A6 CDKN2AIP APOO LARP6 CACYBP SH3GLB1 MRPS10 ABHD12 R3HDM2 ATP1A1 MEA1 ABHD16A LUZP1 PRPF6 EIF3B BIN1 GNAI3 HIVEP2 NUBP1 ANKRD46 PNKD
RER1 PCGF5 THY1 TMEM184B CGAS TSC22D1 GPN2 TREX1 RCAN1 CYP20A1 MPST ZNF511 MAPK8 RALY RPS6KA4 SLC25A35 MEF2D PARD3 MYL6 NCOR1 SH2B1 RRP7A BTK PLEKHA3 ZNF385A
MRPS21 HNRNPR SHMT2 TLR9 ATAD5 TMEM67 FBXO42 NTPCR TALDO1 ZC3H11A STAM FKBP8 COMMD9 SMG9 RING1 LYZ TAF12 RANBP3 NME7 HGS PFDN5 ABR PEX19 GPC6 MRPS28
CFDP1 TPM3 ATP6V1B1 DR1 CLIP1 SQLE IVL RAB6C TMEM161A DCP1B TSR3 ATG12 NSUN7 MTA2 COMMD2 RABL2B NIBAN2 MAN1B1 SPRYD4 LTV1 DGCR6L CDC26 MCAM DEFA6 PGM2
ASS1 LYSMD1 OPA1 RLIG1 TPMT ACYP1 CTR9 FIG4 ZNF280D TRMT61A CLK1 TEX15 SUGP2 IFT54 HSPBP1 PLEC NDUFB5 SNX15 NGFR RCL1 YBX2 ACSL4 RNASEH2B NUP93 CDC42SE1
SEL1L3 ASCC3 MCAT JUNB STIM1 S100P FAM174A CSNK1A1 MT1L GLTP SKIC3 NIPSNAP3B RGS10 ARPC5 STAG2 MDK NUBPL HDAC2 INA NSDHL SLC7A11 RBMS3 MBNL1 NAMPT SELENBP1
KARS1 POP7 NDUFA5 FRY ABCC4 MND1 SMPDL3A BLTP2 SPTBN1 CHMP2A ZNF24 PDSS1 ZDHHC13 SRRM1 AGPAT4 MTIF3 DUS1L ATAD1 NSA2 MSI1 FAM114A2 HECTD4
